# GO0051131 chaperone mediated protein complex assembly

Organism: Rattus norvegicus
Source: miEAA, miRWalk GO mature

microRNAs (1):
- rno-miR-1-3p
